hormonal
Homo sapiens, Harmonizome dataset GeneRIF Biological Term Annotations

Set type: biological term
Association: gene-biological term associations from literature-supported statements describing functions of genes
Measurement: association by literature curation

Genes (141):
- ABCA1 (ATP binding cassette subfamily A member 1)
- ABCC2 (ATP binding cassette subfamily C member 2)
- ACTN3 (actinin alpha 3)
- ADAM9 (ADAM metallopeptidase domain 9)
- ADD1 (adducin 1)
- ADIPOQ (adiponectin, C1Q and collagen domain containing)
- ADIPOR1 (adiponectin receptor 1)
- ADIPOR2 (adiponectin receptor 2)
- ADRA2C (adrenoceptor alpha 2C)
- AIP (AHR interacting HSP90 co-chaperone)
- AKR1C3 (aldo-keto reductase family 1 member C3)
- AKR1E2 (aldo-keto reductase family 1 member E2)
- AKT1 (AKT serine/threonine kinase 1)
- ALDH3A1 (aldehyde dehydrogenase 3 family member A1)
- AMH (anti-Mullerian hormone)
- APOD (apolipoprotein D)
- APOE (apolipoprotein E)
- AR (androgen receptor)
- ARHGEF1 (Rho guanine nucleotide exchange factor 1)
- ARHGEF11 (Rho guanine nucleotide exchange factor 11)
- AVPR1B (arginine vasopressin receptor 1B)
- BCL2 (BCL2 apoptosis regulator)
- BDNF (brain derived neurotrophic factor)
- BMP1 (bone morphogenetic protein 1)
- BNIP3 (BCL2 interacting protein 3)
- BRCA1 (BRCA1 DNA repair associated)
- CALB2 (calbindin 2)
- CALCA (calcitonin related polypeptide alpha)
- CCK (cholecystokinin)
- CD44 (CD44 molecule (IN blood group))
- CHI3L1 (chitinase 3 like 1)
- COL1A1 (collagen type I alpha 1 chain)
- CRTC2 (CREB regulated transcription coactivator 2)
- CXCL12 (C-X-C motif chemokine ligand 12)
- CXCR4 (C-X-C motif chemokine receptor 4)
- CYP11A1 (cytochrome P450 family 11 subfamily A member 1)
- CYP19A1 (cytochrome P450 family 19 subfamily A member 1)
- CYP1A2 (cytochrome P450 family 1 subfamily A member 2)
- CYP21A2 (cytochrome P450 family 21 subfamily A member 2)
- CYP24A1 (cytochrome P450 family 24 subfamily A member 1)
- CYP2D6 (cytochrome P450 family 2 subfamily D member 6 (gene/pseudogene))
- CYP3A4 (cytochrome P450 family 3 subfamily A member 4)
- DLK1 (delta like non-canonical Notch ligand 1)
- EGFR (epidermal growth factor receptor)
- EPAS1 (endothelial PAS domain protein 1)
- ERBB2 (erb-b2 receptor tyrosine kinase 2)
- ESR1 (estrogen receptor 1)
- ESR2 (estrogen receptor 2)
- EZR (ezrin)
- F5 (coagulation factor V)
- FASLG (Fas ligand)
- FASN (fatty acid synthase)
- FGF23 (fibroblast growth factor 23)
- FGFR2 (fibroblast growth factor receptor 2)
- FOXP1 (forkhead box P1)
- GABRA6 (gamma-aminobutyric acid type A receptor subunit alpha6)
- GAL (galanin and GMAP prepropeptide)
- GAST (gastrin)
- GATA3 (GATA binding protein 3)
- GCG (glucagon)
- GH1 (growth hormone 1)
- GH2 (growth hormone 2)
- GHRL (ghrelin and obestatin prepropeptide)
- GRB14 (growth factor receptor bound protein 14)
- GRP (gastrin releasing peptide)
- HAMP (hepcidin antimicrobial peptide)
- HEY1 (hes related family bHLH transcription factor with YRPW motif 1)
- HIF1A (hypoxia inducible factor 1 subunit alpha)
- HOXB13 (homeobox B13)
- HSD17B1 (hydroxysteroid 17-beta dehydrogenase 1)
- HTR2A (5-hydroxytryptamine receptor 2A)
- IGF1 (insulin like growth factor 1)
- IL17RB (interleukin 17 receptor B)
- ILK (integrin linked kinase)
- INHA (inhibin subunit alpha)
- INSL3 (insulin like 3)
- KCNJ5 (potassium inwardly rectifying channel subfamily J member 5)
- KDM4C (lysine demethylase 4C)
- KLK1 (kallikrein 1)
- LEP (leptin)
- LMNA (lamin A/C)
- LPIN1 (lipin 1)
- LPL (lipoprotein lipase)
- LTBP1 (latent transforming growth factor beta binding protein 1)
- MEDAG (mesenteric estrogen dependent adipogenesis)
- MLN (motilin)
- MMP2 (matrix metallopeptidase 2)
- MMP26 (matrix metallopeptidase 26)
- MRTFA (myocardin related transcription factor A)
- MTOR (mechanistic target of rapamycin kinase)
- MYC (MYC proto-oncogene, bHLH transcription factor)
- NCOA2 (nuclear receptor coactivator 2)
- NCOA3 (nuclear receptor coactivator 3)
- NKX2-1 (NK2 homeobox 1)
- NKX2-5 (NK2 homeobox 5)
- NPY (neuropeptide Y)
- NR1I2 (nuclear receptor subfamily 1 group I member 2)
- NR5A1 (nuclear receptor subfamily 5 group A member 1)
- PARP1 (poly(ADP-ribose) polymerase 1)
- PAX8 (paired box 8)
- PDK2 (pyruvate dehydrogenase kinase 2)
- PDK4 (pyruvate dehydrogenase kinase 4)
- PDX1 (pancreatic and duodenal homeobox 1)
- PGR (progesterone receptor)
- PGRMC1 (progesterone receptor membrane component 1)
- PHEX (phosphate regulating endopeptidase X-linked)
- PON1 (paraoxonase 1)
- PPARA (peroxisome proliferator activated receptor alpha)
- PPARG (peroxisome proliferator activated receptor gamma)
- PRKCD (protein kinase C delta)
- PRL (prolactin)
- PTGS2 (prostaglandin-endoperoxide synthase 2)
- PTH (parathyroid hormone)
- PTTG1 (PTTG1 regulator of sister chromatid separation, securin)
- PTX3 (pentraxin 3)
- PYY (peptide YY)
- RAB11FIP1 (RAB11 family interacting protein 1)
- RCAN2 (regulator of calcineurin 2)
- SCT (secretin)
- SERBP1 (SERPINE1 mRNA binding protein 1)
- SFTPA2 (surfactant protein A2)
- SHBG (sex hormone binding globulin)
- SIAH2 (siah E3 ubiquitin protein ligase 2)
- SLC15A1 (solute carrier family 15 member 1)
- SLC16A2 (solute carrier family 16 member 2)
- SLPI (secretory leukocyte peptidase inhibitor)
- SUMO4 (small ubiquitin like modifier 4)
- TBX19 (T-box transcription factor 19)
- TBX21 (T-box transcription factor 21)
- TERT (telomerase reverse transcriptase)
- TIMP3 (TIMP metallopeptidase inhibitor 3)
- TIMP4 (TIMP metallopeptidase inhibitor 4)
- TNF (tumor necrosis factor)
- TNFRSF8 (TNF receptor superfamily member 8)
- TSHR (thyroid stimulating hormone receptor)
- UCP2 (uncoupling protein 2)
- VDR (vitamin D receptor)
- VEGFA (vascular endothelial growth factor A)
- VIP (vasoactive intestinal peptide)
- WFDC2 (WAP four-disulfide core domain 2)
- WNT4 (Wnt family member 4)
